# heme B biosynthetic process

Organism: Xenopus laevis
Source: Gene Ontology annotations
Aspect: biological process
Evidence codes: IEA electronic annotation

The chemical reactions and pathways resulting in the formation of heme B, a Fe(II) porphyrin complex readily isolated from the hemoglobin of beef blood, but also found in other proteins including other hemoglobins, myoglobins, cytochromes P-450, catalases, peroxidases as well as b type cytochromes.

Genes annotated directly (3):
- ppox.L (protoporphyrinogen oxidase L homeolog): acts upstream of or within, IEA
- uros.L (uroporphyrinogen III synthase L homeolog): acts upstream of or within, IEA
- uros.S (uroporphyrinogen III synthase S homeolog): acts upstream of or within, IEA

Identifier: GO:0006785
Synonyms: haem B biosynthesis; haem B biosynthetic process; heme B anabolism; heme B biosynthesis; heme B formation; heme B synthesis
Parent terms: is a heme biosynthetic process
